PMC11353167__F1
Homo sapiens, Harmonizome dataset PFOCR Pathway Figure Associations 2024

FCERI signaling pathway (Pathway Figure Optical Character Recognition, )

Study: PMC11353167
Link: https://pfocr.wikipathways.org/figures/PMC11353167__F1.html
Set type: pathway
Association: protein-pathway associations extracted from figures in published literature
Measurement: association by literature curation

Genes (8):
MALT1, LYN, LAT, GRB2, GAB2, SYK, BCL10, FYN
